Organism: Rattus norvegicus
Source: Gene Ontology annotations
Aspect: biological process
Evidence codes: IEA electronic annotation; ISO sequence orthology; ISS sequence or structural similarity

Genes annotated directly (6):
- Cxcr4 (C-X-C motif chemokine receptor 4): involved in, ISO
- Degs1 (delta(4)-desaturase, sphingolipid 1): involved in, ISS; ISO
- Epb41l3 (erythrocyte membrane protein band 4.1-like 3): involved in, ISO
- Abcd1 (ATP binding cassette subfamily D member 1): involved in, ISO
- Abcd2 (ATP binding cassette subfamily D member 2): involved in, ISS; IEA; ISO
- Cnp (2',3'-cyclic nucleotide 3' phosphodiesterase): involved in, ISS

Further genes annotated to more specific terms (12):
Clu, Akt2, Myrf, Plec, Sh3tc2, Prx, Ndrg1, Pals1, Pten, Akt1, Fa2h, Sod1

GO term: myelin maintenance
The process of preserving the structure and function of mature myelin. This includes maintaining the compact structure of myelin necessary for its electrical insulating characteristics as well as the structure of non-compact regions such as Schmidt-Lantermann clefts and paranodal loops. This does not include processes responsible for maintaining the nodes of Ranvier, which are not part of the myelin sheath.
Identifier: GO:0043217
Synonyms: myelin sheath maintenance
Parent terms: is a plasma membrane organization; part of myelination
Child terms with annotated genes: central nervous system myelin maintenance (4); peripheral nervous system myelin maintenance (9)
